# EW-1

Organism: Homo sapiens
Source: Enrichr library DepMap WG CRISPR Screens Sanger CellLines 2019
Set type: genes whose CRISPR knockout reduces the fitness of a cancer cell line
Resource: https://depmap.org/

Genes (502):
PALS2, MRPS17, ACTR8, NIPBL, SHQ1, COG3, COX4I1, RTEL1, SARS2, ARFRP1, NOP9, DNAAF10, KANSL1, MRPS35, SUGT1, COX7C, NDUFB6, WASL, PPP1CA, CDIPT, NDUFS5, MRPS18C, ACLY, ARPC3, FAR2,
GYPB, RRP36, PARS2, DNAJC9, EXOC1, PCDHA2, YARS2, DDX11, RAD9A, MMS19, DEFB128, ATP5PO, PDCD5, FURIN, CEP55, MRPL43, CDIN1, RNASEK, MRPS26, MRPL4, PHGR1, DYNLL1, PSTK, TRMT61A, TRAIP,
UBC, METAP2, MED19, TRMT6, MTHFD1, MRPS33, MRPL52, XPO5, TUBG2, MRPS23, PTMA, GABPB1, SLC25A26, VCX2, PIK3CA, STYX, MRPL28, WARS2, PNKP, HNRNPM, LAGE3, FCER1A, ADAT3, MRPL48, NRAS,
FLI1, PPIE, HNRNPA2B1, CFAP20, DHX30, EXOC2, POT1, MRE11, NDUFA3, SEPHS2, NSMCE4A, AIFM1, MRPL53, GTF2H3, DOHH, INHBE, HUS1, HSCB, THAP11, MRPL54, GPX4, MRPL22, BTF3, HSP90B1, DIS3,
DHX33, GATB, USP8, FDXR, TIPARP, SART1, MRPL21, MRPS6, NDUFB7, DEFB103A, LARS2, PGAM1, NDUFV1, FXN, C4orf51, EAPP, PINX1, GNB1L, CELSR2, SURF6, MCMBP, MRPS5, MRPL55, NUMA1, CAB39,
QRSL1, ACTR3, TADA2A, VBP1, TTC19, DHPS, AK2, METTL15, DNAJC11, LARP4, NUDCD3, OCIAD1, H2AC12, PIK3C3, PQBP1, MTPAP, OIP5, UFM1, GLRX3, TTF1, LCE3D, PPA2, TOMM70, UTP23, ATP5MJ,
FUBP1, UBA3, POTEG, COX20, USP14, PRADC1, MRPS16, YEATS4, DICER1, MT2A, RWDD4, CWF19L2, RPN1, USE1, GEMIN2, GFM2, IDH3A, FARS2, FAM133A, HMGN4, DPY30, MRPS24, ISCA1, ATP5F1C, WDR24,
GLMN, BPTF, STT3A, MTRF1, LCE2B, AKTIP, CNPY2, IRS2, CNOT9, LIG1, IQCB1, ZNF574, H3C8, MRPL38, CDAN1, RNF40, NOLC1, MRPL41, AIRIM, GTF3C5, CPD, BLTP2, BRD7, NSMCE3, WAC,
NDUFA13, SRF, AARS2, WFDC9, NAE1, INTS5, TRA2B, TXNRD1, MRPS34, SUMO2, RPL36AL, SMS, KTI12, POU5F1, TPI1, RAB28, VMA21, LARP1B, CHORDC1, MRPS18A, VRK1, VPS45, PPIL1, CCNYL1, CEP295,
VEZT, PCYOX1L, OSTC, RAD51D, DNAJC19, WDR7, COA5, HAPSTR1, BAP1, BORA, CTC1, PAF1, ZCRB1, MRPL46, NMT1, MRPS25, SRPRB, BPGM, HEPN1, PAPOLA, PCMTD1, TUFM, ISCA2, FECH, ZNHIT6,
PPP3CB, MBTPS2, MRPL39, COX6B1, GPHRB, GPI, XRN1, ARPC2, C19orf53, TIMM29, DROSHA, COX10, WDR83, MRPL58, DNLZ, RMI1, MBTPS1, PTDSS1, ANGPTL5, WDR74, GPHRA, VPS50, MTG2, ATP5PB, TEFM,
SRSF6, BARD1, MNAT1, KIF14, NSMCE1, DDX1, HSF2, ARF1, MRPS2, NDUFS2, TYMS, CCDC12, ASCC3, POLG, NDUFB8, CLASRP, AP1S2, LSM10, MRPS22, SNAP23, MRPL24, CDCA5, ANLN, DAZL, NAA25,
MRPL40, RPS19BP1, VMA22, ELP5, RNF8, NARS2, COX15, USP1, MCPH1, FNTB, SHLD2, MYRF, MRPL37, CDH11, SREK1, IGF1R, IDI1, HSPD1, MVD, CWC25, MAP1LC3B, FEN1, MIS18A, UROS, METTL3,
MOCS3, MRPS27, YY1, NELFE, RFPL2, RAD51B, PFDN1, UQCRH, RTCB, SFSWAP, STIL, ALG13, TFAM, NSMCE2, CCDC102B, RARS2, CRLS1, DNMT1, PELO, RANBP2, CTU1, ASH2L, TSEN54, ACIN1, ERCC6-PGBD3,
STAMBP, GFM1, ATIC, TTC4, NDUFA11, UFC1, KRTAP19-6, SEPSECS, PTPA, XRCC2, BCS1L, MIS18BP1, TIMMDC1, MRPL3, MBOAT1, PRKRIP1, MRPL23, FTSJ3, PRDM10, AFDN, TSEN34, MTFMT, MRPL44, OGDH, MLST8,
DCTN4, SSBP1, TUBE1, RPRD1B, SRP14, TAS2R46, TPRKB, UROD, GAPDH, FPGS, TAF13, KRTAP4-12, H2AZ1, NR2C2AP, HEATR6, RBSN, RNF168, AHCY, GEN1, EXOC5, ATP5F1B, MIX23, MRPL11, SCGB1C1, STN1,
CDK2, WDR55, MKLN1, MRPL45, NDOR1, MRPL27, MAU2, COXFA4, AASDHPPT, SINHCAF, MRPL13, ZNHIT3, LILRA6, CMTR1, H2AC18, TWNK, ING3, KRTAP12-4, ATP5PF, UBE2N, POLR1D, TAMM41, ERGIC2, TMEM41B, TELO2,
TAF2, NELFA, SUB1, CD3D, GET3, CCNC, GTF3C3, MRPL49, FDPS, NHLRC2, TFB2M, MRPL32, DLST, MS4A7, GUCA1C, ZNF705D, CCDC144NL, TRPM7, ELP2, XRCC3, RPUSD4, ACTR1A, ZRANB2, RICTOR, CMC1,
HSP90AA1, HYOU1, ISY1-RAB43, TMEM258, MRPS12, METAP1, NDUFA10, COPS3, CDK12, TOMM20, DPP4, ARMC10, ORC3, TAF8, EIF4G1, UQCRQ, ATP2C1, CENPO, ATP5PD, CDK4, BRD2, THG1L, SUPT4H1, MRPS15, ORC5,
MARS2, VMA12, PA2G4, PDSS1, MRPL20, FAM86C1P, VDAC2, MRPS11, SASS6, IPO9, MRPL10, PGK1, MICOS10, MRPL42, PFDN5, TRMT10C, SLC7A1, DPAGT1, H2AC25, RTRAF, NFYB, GTF3C4, MRPL17, TARS2, PNISR,
SUCLA2, RTTN
